Phenotype: Gonadotropin deficiency
Species: Homo sapiens
Database: Human Phenotype Ontology gene annotations
Description: A reduced ability to secrete gonadotropins, which are protein hormones secreted by gonadotrope cells of the anterior pituitary gland, including the hormones follitropin (FSH) and luteinizing hormone (LH).
Identifier: HP:0008213
Synonyms: Pituitary gonadotropin deficiency
Parent terms: is a Anterior hypopituitarism

Genes with this phenotype in their diseases (9):
- FSHB (follicle stimulating hormone subunit beta): Isolated follicle stimulating hormone deficiency (ORPHA:52901, obligate)
- POMC (proopiomelanocortin): obesity due to pro-opiomelanocortin deficiency (OMIM:609734); Obesity due to pro-opiomelanocortin deficiency (ORPHA:71526, occasional)
- GLI3 (GLI family zinc finger 3): Pallister-Hall syndrome (ORPHA:672, frequent)
- LHX3 (LIM homeobox 3): non-acquired combined pituitary hormone deficiency with spine abnormalities (OMIM:221750); Non-acquired combined pituitary hormone deficiency-sensorineural hearing loss-spine abnormalities syndrome (ORPHA:231720, very frequent)
- CHD7 (chromodomain helicase DNA binding protein 7): CHARGE syndrome (OMIM:214800)
- NKX2-1 (NK2 homeobox 1): brain-lung-thyroid syndrome (OMIM:610978, 1/2)
- OTX2 (orthodenticle homeobox 2): syndromic microphthalmia type 5 (OMIM:610125, 1/1)
- FGFR1 (fibroblast growth factor receptor 1): Hartsfield-Bixler-Demyer syndrome (OMIM:615465)
- PCSK1 (proprotein convertase subtilisin/kexin type 1): Obesity due to prohormone convertase I deficiency (ORPHA:71528, occasional)
